Organism: Homo sapiens
Source: Probes & Drugs

Targets (6):
- CYP3A4 (cytochrome P450 family 3 subfamily A member 4): biochemical pActivity 4.8
- LMNA (lamin A/C): biochemical pActivity 5.05
- NFO: biochemical pActivity 4.95
- NLRP3 (NLR family pyrin domain containing 3): biochemical pActivity 5.24
- PMP22 (peripheral myelin protein 22): biochemical pActivity 4.07
- SLC6A4 (solute carrier family 6 member 4): biochemical pActivity 6.16

Compound: ALAPROCLATE
